Cell type: Natural killer (NK) cells, Skin
Species: Mus musculus
Database: singleCellBase
Papers: Successful Anti-PD-1 Cancer Immunotherapy Requires T Cell-Dendritic Cell Crosstalk Involving the Cytokines IFN-g and IL-12 | Treg cells promote the SREBP1-dependent metabolic fitness of tumor-promoting macrophages via repression of CD8+ T cell- derived interferon-gamma | CIPR: a web-based R/shiny app and R package to annotate cell clusters in single cell RNA sequencing experiments | Single-Cell RNA Sequencing Reveals a Dynamic Stromal Niche That Supports Tumor Growth | Macrophage Subpopulation Dynamics Shift following Intravenous Infusion of Mesenchymal Stromal Cells
Tissue: Skin

Markers, PMID 30552023 (2):
- Ncr1 (natural cytotoxicity triggering receptor 1)
- Klrb1c (killer cell lectin-like receptor subfamily B member 1C)

Markers, PMID 31350177 (1):
Itga2

Markers, PMID 32414321 (2):
Klrb1c, Klra4

Markers, PMID 32433953 (1):
- Ncr1 (natural cytotoxicity triggering receptor 1)

Markers, PMID 32531238 (4):
- Gzma (granzyme A)
- Il2rb (interleukin 2 receptor, beta chain)
- Ncr1 (natural cytotoxicity triggering receptor 1)
- Nkg7 (natural killer cell group 7 sequence)
